Organism: Homo sapiens
Source: Human Reference Atlas ASCT+B tables
Organ: allen brain
References: Siletti, Kimberly et al. 2022. "Transcriptomic diversity of cell types across the adult human brain." bioRxiv. https://doi.org/10.1101/2022.10.12.511898; https://doi.org/10.1101/2022.10.12.511898

Gene markers (3):
- FOXP2 (forkhead box P2)
- ISL1 (ISL LIM homeobox 1)
- CXCL14 (C-X-C motif chemokine ligand 14)

Cell type: MSN_219, allen brain
Located in: brain
